# apelin receptor activity

Organism: Sus scrofa
Source: Gene Ontology annotations
Aspect: molecular function
Evidence codes: IBA biological aspect of ancestor; IEA electronic annotation

Combining with the peptide apelin to initiate a change in cell activity.

Genes annotated directly (1):
- APLNR (apelin receptor): enables, IBA; IEA

Identifier: GO:0060182
Parent terms: is a G protein-coupled peptide receptor activity
